Organism: Homo sapiens
Source: Probes & Drugs

Targets (5):
- KCNH2 (potassium voltage-gated channel subfamily H member 2): cellular pActivity 5.64
- OPRD1 (opioid receptor delta 1): cellular pActivity 6.12
- OPRK1 (opioid receptor kappa 1): cellular pActivity 6.05
- OPRM1 (opioid receptor mu 1): cellular pActivity 7.2
- SCN5A (sodium voltage-gated channel alpha subunit 5): biochemical pActivity 4.88; cellular pActivity 4.88

Compound: PD191532
